Norovirus GII/Hu/JP/2007/GII.P15_GII.15/Sapporo/HK299 VP1 (gene: VP1)
Homo sapiens, Enrichr library Virus-Host PPI P-HIPSTer 2020

Set type: human proteins that interact, or are predicted to interact, with a virus or viral protein
Resource: http://phipster.org/

Genes (29):
YWHAZ, SIRPB2, CD8B, YWHAG, YWHAH, YWHAB, TREM2, CD101, FN1, VCP, SCN2B, GPA33, STAT1, YWHAE, HSPA5, CTLA4, SFN, MXRA8, CD4, PILRB, CD7, VPREB3, SQSTM1, JAML, VSTM2B,
ICOS, YWHAQ, APP, TRGV3
